Organism: Caenorhabditis elegans
Source: WormEnrichr library Coexpression Predicted GO Molecular Function 2018
Set type: genes predicted for the term from their co-expression with genes already linked to it

Genes (200):
abts-1, abts-3, acc-4, acr-12, acr-14, acr-2, acr-9, aex-3, amt-2, amt-3, aptf-1, avr-14, cal-4, capa-1, cat-1, ccb-1, cdkl-1, ceh-31, cest-19, cha-1, che-3, che-7, cho-1, cka-2, ckk-1,
ckr-2, clip-1, cmk-1, cpna-4, cpna-5, cup-4, daf-37, daf-7, deg-3, dgk-1, dhhc-11, dop-1, dop-2, dop-3, dop-5, dop-6, eat-4, egl-2, egl-21, egl-47, exp-2, F10E7.9, F21D12.3, F26E4.3, F43C9.2,
fax-1, flp-1, flp-9, gar-1, gar-2, gbb-1, gbb-2, glc-3, glc-4, glr-1, glr-3, glr-4, glr-5, glr-8, gpa-14, gpa-3, gpa-7, H10E21.5, ida-1, irk-1, jnk-1, kcnl-1, kcnl-3, kcnl-4, kin-29,
klp-13, kvs-1, kvs-2, kvs-3, lev-1, lgc-20, lgc-24, lgc-25, lgc-26, lgc-28, lgc-30, lgc-36, lgc-37, lgc-38, lgc-39, lgc-4, lgc-41, lgc-46, lgc-56, lgc-57, lgc-58, lim-4, mapk-15, marc-5, mec-1,
mec-10, mec-17, mec-2, mec-3, mec-4, mec-7, mgl-3, mod-1, mps-1, ncx-4, ncx-5, nhr-258, nmr-1, npr-1, npr-16, npr-18, npr-26, npr-27, npr-28, npr-3, npr-9, ocr-2, osm-5, pag-3, pde-1,
pde-4, pdfr-1, pitp-1, plc-1, ptl-1, ptp-3, rab-3, rab-37, ric-19, sad-1, sbt-1, scd-2, seb-3, ser-2, ser-7, shk-1, shl-1, shw-1, slo-1, slo-2, snt-1, snt-3, snt-4, snt-7, sra-12,
sra-7, srbc-66, sta-1, str-135, sulp-1, syd-1, T08G11.3, tag-180, tba-5, tbc-16, tbc-18, tbc-8, tig-2, tmc-1, trk-1, trp-1, twk-17, twk-29, twk-3, twk-43, twk-44, twk-47, tyra-2, tyra-3, ubc-17,
ubc-21, ugt-56, unc-10, unc-103, unc-104, unc-13, unc-14, unc-18, unc-2, unc-25, unc-3, unc-30, unc-31, unc-36, unc-38, unc-47, unc-58, unc-7, unc-73, unc-77, unc-8, unc-80, unc-86, unc-9, Y57G11C.22

Set: intracellular cGMP activated cation channel activity (GO:0005223)
